Irf4 (interferon regulatory factor 4) (part 1 of 4)
Mus musculus, TFLink, small- and large-scale evidence

Targets (13372):
Clic4, Nedd4, Zmiz1, Cnot6l, Sstr3, Itln1, Arfgef2, Rhno1, Enpp1, Polb, Rpl27, Megf11, Tcta, Itgb5, Litafd, Wdr4, Plekhh3, Ppp1r9a, Tmem121b, Desi2, Abcf1, Klhl17, Ighv1-67, Mafg, Zfp2,
1600014C23Rik, Chek2, Pop1, Ublcp1, Rangrf, Creld2, Gemin5, Bcar3, Slc35b1, Ybx3, Wee2, Chst11, Fth1, Cinp, Skap2, Jhy, Mmab, Tmem170, Rilp, Psph, Tiprl, Mdp1, Saraf, Ryk, Rhbdd3,
Dcxr, Rnf152, Smim8, Irf4, Rtn2, Jun, Rfc2, Ccdc88a, Ccdc177, Slc52a3, Maml3, Casp2, Erp44, Sema3f, Cenpv, Gfm1, Vangl2, Inpp4b, R3hcc1, Socs7, Lancl1, Tbc1d9, Ocrl, Atrip, Ssh1,
Zc3hav1l, Gm17472, Srd5a1, Adss2, Usp44, Sec24c, Cd99l2, Tmc8, Isca1, Dnali1, Tomm34, Tysnd1, Lsg1, Abhd11, Armcx1, Fastkd5, Prelid3a, Mrpl43, Mvb12a, Ecpas, St8sia2, Gm21738, Ripk1, Fscn1, Pggt1b,
Ldhb, Pign, Atp1b1, Zfp646, Flt3l, S1pr2, Mettl1, Trav7-1, Neil1, Kcns1, Cutc, Bcat1, Cnga3, Abcc4, Jpt1, Spef2, Syce3, Apobec1, Pla2g3, A730071L15Rik, Ahdc1, Smim45, Ccni, Mib2, Ccne2,
Oas2, Hddc2, Pura, Ap2a2, Gspt1, Rogdi, Pxn, Tacc1, Flot1, Abcb1b, Txndc5, Eif1b, Sdr42e1, Pgr, Bap1, Tulp4, Chmp2b, Gm28778, Rbm6, Sbf1, Psme3ip1, Lrp6, Garem1, Pcf11, Zfp280c,
Tcf25, Rbms2, Cyth1, Pbld2, Rorc, LTO1, Blnk, Tmc5, Pou6f1, Eno2, H2bc21, Ccdc69, Bzw1, Ddah1, Amigo2, Glra1, Adgre5, Prrc2b, Bicdl1, Sp110, Ppt1, Snx30, Tubal3, Grm4, Iqsec1,
Sox15, Lgmn, Emilin2, Grtp1, Ezr, Gaa, Nfkbia, Acbd5, Prss43, Nit2, Pclo, Kmo, Bola3, Akirin2, Med12, Zcchc4, Atp11a, Skap1, Zranb1, 4933424G06Rik, Dph2, Hpgds, Ms4a6c, Mob4, Arrb1,
Tef, Zc3h12b, Ascc1, Nedd4l, Anxa8, Qsox1, Ebna1bp2, Nrg2, Dph6, Ube2l3, Itga4, Col18a1, Rab27a, Tmem106a, Ccdc9, Ucp2, Tmem271rt, Dock8, Wwox, Zkscan8, Mmut, Bcl2l15, Pcbd2, Lat, Gm13283,
Otx1, Tprg1l, Fam114a1, Acat2, Trafd1, Kcnk3, Zfp160, Cplane1, Ets2, Btbd10, Tor1aip1, Akap7, Cpd, Hsd17b11, Adam3, Slc25a30, Mtcl2, Ptrh1, Dux, Mtif3, Esf1, Zfp946, Gstk1, Or5k8, Angptl4,
H2-DMb1, Ly6e, Bcl10, Tfdp2, Rnd3, Efcab8, Pdxp, Fam50a, Pik3r5, Mast4, H2-Q4, Lmf1, Utp25, Rab5if, Slfn5, Cul2, Atp6v1b2, Myl10, Irag2, Itpripl2, Disp2, Tlr6, Gimap9, Kctd21, Hoxc4,
Spem2, Ints10, Gm21969, Mtg2, Zfp251, Rad51, Bdp1, Emc8, Cacna1a, Nucks1, Serac1, Ndc1, Pan2, Drc3, Mt2, Dync1li1, Bora, Cxxc5, Atm, Emg1, Plcd1, Sh3yl1, Dnai2, Zfp879, Zcchc17,
Clcn7, Bcat2, Hmgn5, Dock7, Lrrc73, Map1a, Optn, Aacs, Syne3, Mro, Sp100, Dip2b, Rnf19a, Adam8, Eid1, Msantd1, Mss51, Tfrc, Pierce2, Snapin, Taf8, Whrn, Mpc2, Mettl22, Adra1b,
Yod1, Rtn3, Rhob, Nkapd1, Plekhg2, Chrd, Traf6, Cd79b, Ap4e1, Sgsm1, D16Ertd472e, Mapkbp1, Ndrg2, Rpl35, Msh5, Nop2, B230217C12Rik, Dusp14, Ezh1, Crb2, Med22, Ttc8, Cdkn3, Mcl1, Btbd2,
Cdk19, Hspd1, Lamb3, Asb7, Tbl2, Rd3l, Chmp1b2, Lingo1, Egln2, Thap4, Speer1d, Arhgap4, Mrps23, Pgrmc1, Lin28a, Got2, Hivep3, Fcf1, Mroh7, Elk1, Abca5, Gtpbp4, Prxl2a, Ndufb7, Sugt1,
Anxa2r2, Zfp157, Serpinb1a, Hira, Pdk3, Gcc2, Cyren, Serbp1, Zfp36, Kxd1, Psmd11, Commd1b, Rps6ka5, Acvr2b, Rpl34, Lrrfip1, Arf2, Klhl28, Slc30a4, Rmnd1, Cd4, Dpp3, Uso1, Trbj1-1, Wdfy3,
Wfdc11, Acrbp, Dohh, Denr, Nrep, Shpk, Fbxw9, Marf1, Nr2f1, Gpm6b, Tpp1, Vldlr, Desi1, Pdss1, Sf3a3, Idnk, Nuak2, Afdn, Ankrd13d, Fam131a, S100a5, Hsd17b7, Slc6a19, Bnip2, Kif18a,
Tnfrsf23, Ints12, Aff4, S100a4, Virma, Bend6, Fstl1, Clec1a, Ppp1r10, Smurf1, Zrsr2-ps1, Clpp, Spz1, Mt3, Rabep1, Lsm12, Mtco2, Mdh1, Nog, Arhgef10l, Arhgef4, Slc41a3, Ankrd2, Bad, Pon2,
Dnm2, Foxf1, Cgrrf1, Msto1, Eif4ebp2, Agpat3, C2cd2, Igsf9, 1700064H15Rik, Ggt5, Wtap, Pet117, Trim27, Hapln4, Fundc1, Phykpl, Pgap6, Stx16, Ift46, Gsk3b, Snrnp27, Slc9a2, Ipo13, Sco1, Dock1,
Scarb1, Kiss1r, Mapk6, Aebp2, Zfp521, Abcb9, Ash1l, Enpp4, Myo1d, Hdac7, Il13, Sertad1, Ift81, Nipal3, AI854703, Kansl3, Unc119b, Zfp560, Mc3r, Dusp5, Prmt7, Cdiptos, Becn1, Ccl7, Gm42791,
Maml2, Mdfi, Nek7, Gtpbp1, Gfm2, Phf19, Dhrs7, Cap2, Tmt1a, Nab1, Cfap77, Gmfb, Ssr3, Lta, Tppp3, Nup133, Ggnbp2, Slc38a9, Paqr8, Med21, Kifbp, Sgtb, H1f0, Ephx1, Slc26a2,
Palm, Shld2, Mef2a, Cggbp1, Egflam, Septin2, Nrf1, Qtrt1, Slc18a1, Cntfr, Dixdc1, Lysmd1, Tmem140, Chek1, Tmem39b, Zng1, Slc24a4, Slc16a13, Gabrr2, Lrrc74b, Klhdc10, Cotl1, Psmb6, Fndc1, Prrc2c,
Spryd7, Gtf2h4, Epn1, Phldb3, Eif3f, Pkp2, Ehd3, Ubb, Afg2a, Pex13, Ninl, Rpl27a, Sec14l1, Gnpnat1, Dmap1, Sf1, Siah2, Ddx59, Cpox, Abcb1a, Klrh1, Oit3, Rasgrp1, Gtf2e2, Arhgap23,
Pdzd7, Gas2, Foxs1, Pcmtd2, Prrg2, Mapk8, Cdip1, Osbpl9, Slc33a2, Ephb1, Fubp3, Igkv2-137, Rnf121, Gemin4, Gabpb2, Irf2, U2surp, Rexo4, Inafm2, Slc22a4, Apmap, Zcchc9, Srr, Zfp282, Kiaa1522,
Pla2g4a, Aplp1, Pou5f1, Poglut2, Mapda, Snx25, Csnk1g2, Chpt1, Srsf10, Gm5141, Cd244a, Rassf6, Jak2, Arc, Tax1bp1, Mgat4f, Pacs2, Jazf1, Cherp, Ap5z1, Ccdc134, Tgfbrap1, Thra, Or52b4, Poli,
Ciita, Uqcrq, Hcst, Suox, Tmx3, Echdc2, Zc3h15, Plekhg5, Axl, Cstf3, Pcgf5, Taf1d, Ints4, Baz2a, Plekho2, Utp20, Igkv8-21, Itga7, Il22, Sv2a, Usp3, Arhgap19, Slc27a4, Ehbp1l1, Cyrib,
Myh10, Rce1, Zscan12, Socs4, Eif2s3x, Mettl17, Naga, Mmp16, Lrrc8a, Tert, Qtman, Glipr2, Vamp3, Parg, Plekhj1, Snrpd3, Reep2, Vmp1, Heatr3, Klhl22, Ctns, Ndufb5, Pmm1, Etfbkmt, Sfr1,
Pagr1b, Lrr1, Ola1, Ap1m1, Ftl1, Cd86, Fgd3, Traj17, Mta2, Cbx8, Meis3, Ppp1r11, Themis2, Npcd, Cdk5rap1, Borcs5, Serinc1, Nr2c1, Phf5a, Gm49486, Zfp958, Erap1, Kank3, Zc3h4, Ptprj,
Kdelr2, Mfsd8, Trim37, Reep3, Zfp395, Tubgcp3, Cmas, Gins4, Tent5a, Ankrd33b, Rbm22, Thap1, Yipf4, Rora, Derl2, Cdkn2d, Tmem19, Npy, Spryd4, Leng8, Dnajb5, Ccr4, Cysrt1, Pigv, Fbxo34,
Zmpste24, Ncf2, Rpp40, Nhej1, Rasl2-9, Prorp, Zfp708, Sytl2, Pxk, Apbb1ip, Washc3, Gm13278, Smim33, Ccdc136, Pip5k1a, Scamp5, Myc, Nhlrc2, Pnpla8, Ubc, Haus2, Kdm5b, Gm27021, Cysltr2, Pnpt1,
Cenpn, Senp1, Cflar, Trap1, Gmip, Synm, Ptcd2, Traj19, Zfp963, Mpnd, Ruvbl2, Slc35d2, Mogat2, Ube4a, Rnf130, Rab4b, Tra2b, Lrrc58, Zbtb10, Atg2b, Tmem70, Pcdhb12, Faap20, Lyrm1, Cpt1a,
Cldn1, Ltb4r1, Ankrd55, Clec2d, Dicer1, Ccdc157, Gm6034, Abtb3, Cdca4, Bmal2, Ube2a, Tsen34, Smap2, Map7d1, Gbf1, Dync1li2, Madcam1, Zfp189, Rbm19, Dnajc21, Nfya, Phactr3, Snrpd1, Glt28d2, Gpr119,
H2bc22, Fchsd1, Il1rl2, Kif24, Cep170, Or10q3, Med20, Cfap119, Gata4, Tvp23b, Tsnax, Zfp36l1, Rin3, Arhgef6, Dhx37, Zfyve1, Nt5dc1, Aurka, Elmo3, Adgrl3, Prr7, Mrpl18, Gm28042, Fgf8, Tial1,
Mtrf1l, H2-D1, Kdm4a, Ddx3x, Cmtr2, Trmt2a, Gprin1, Spock3, Hbb-bh1, Cblc, Pinx1, Chil5, Vps54, Traj16, Acyp2, Zfp800, Foxp1, Frem2, Sgk1, Lipt2, Shkbp1, Mthfs, Rnf2, Ccdc85b, Slc22a21,
Mrpl52, Cadm1, Nfkbil1, Phkg2, Tmem222, Ebp, Ndufa10, Psmd2, Dot1l, Cd200r1, Ap3b2, Mknk2, Slc1a2, Mia2, Rhbdd2, Imp3, Tapt1, Ndufs8, Eif3i, Mapk8ip3, Fermt2, Babam1, Jade1, Glud1, Golga5,
Rybp, Pcbp3, Smim14, Odc1, Zdhhc24, Brf2, Grhl1, Srpk3, Atp6ap2, Irx5, Igkv3-7, Usp16, Chst3, Cacna1d, Pipox, Mapk8ip2, Rack1, Khsrp, Lpp, Rgs3, Tada2b, Ikzf5, Zswim1, Zranb2, Isg15,
Cmc4, Zfp938, Ubl3, Cbfa2t3, Flrt3, Ahsa1, Pramel12, Izumo1r, Bahcc1, Sema4c, Heyl, Il12a, Zfp385c, Cct4, Rcn2, Map2k3, Dhx58, Ilk, Gbe1, Wasl, Cxcl5, Ugt1a6b, Pcnt, Dvl1, Psmd3,
Ap2s1, Fem1b, Ppp1r3b, Camk2g, Fsip1, Cxxc4, Mcoln1, Aggf1, Dynlt5, Cacnb2, AU040320, Msx3, Cdk18, Mrpl20, Slc50a1, Elmod2, Apool, Hif3a, Gcnt4, Tlcd3b, Cpne9, Ptbp1, Myorg, Acvr1b, Fibcd1,
Ass1, Ensa, Limch1, Trpm2, Fetub, Coq6, Sdk1, Insm2, Mrps18c, Dio2, Gclm, Plscr2, Sart3, Nkap, Nlrx1, Hnrnpl, Glod4, Ptpn2, Ubl5, Pabpn1, Trav12-2, Sema6b, Nup107, Cgas, Polr2c,
Kif13b, Arfip2, Mtfp1, Mob1a, Mbd6, Smyd2, Atp13a2, Map4k2, Esyt1, Sorbs2, Snip1, Enox2, Zfand3, Marchf7, Pag1, Eif1ad, Trp53bp1, Sval1, Pum3, Smpd1, Sypl1, H1f3, Tada1, Dcun1d2, Tmem108,
Brd3, Irak1, Dnmbp, Mif4gd, Smo, Atrnl1, Trmo, Msn, Myadml2, Cycs, Zfp507, Rap2c, Brms1l, Usf1, Hmmr, Mrpl16, Lrrc20, Dap, Sh3bp1, Aldh6a1, Nap1l4, Phf20, Rala, Cd37, Fam114a2,
Gzma, Trpv2, Bcl3, Snx11, Cyp2u1, Gab1, Pex3, Paqr7, Gm29094, Taf7, Apoh, Snx20, Manbal, Nudt4, Adam20, Ciapin1, Bok, Nsdhl, Uhrf2, Errfi1, Glb1l, Wls, Kcnh3, Senp7, Mlxip,
Ndrg1, Fus, Wasf2, Rae1, Ncam2, Cnot3, Wbp11, Rcc1, Pex14, Phf1, Rbm4b, Dnttip1, Nudt6, Khk, Sostdc1, Rnf25, Cemip2, Cpq, Slc1a4, Opn3, Tbc1d20, Gm10778, Jade2, Bysl, Gm26596,
Bcl6, Chrna4, Pkd1l2, Adnp2, Mrps2, Pmepa1, Idh3a, Eif2b3, Ajm1, Eif3k, Hsph1, Nppb, Napepld, Dhx34, Syt3, Ccl25, Tmem132c, Myo1f, Morn1, Map3k7, Trank1, Osbp, H2-Q6, Inafm1, Adam15,
Ncapg2, Klc2, Kirrel1, Notch1, Cul4b, Tle6, Zkscan16, Mrps10, Snx5, Gse1, Ier3ip1, Traj43, Csnk1a1, Ahcyl2, Pus10, Fnip2, Asb8, Lamc3, Top1mt, Hint2, Efna5, Tmem154, Ccnb2, Spats2, Trappc9,
Crlf1, Nlrp3, Rps17, Spn, Prdx2, Tmem115, Gdf9, Tcf4, Lrrc4, Trpm1, H2bc27, Spns1, Zfp13, Sspn, Metap2, Creld1, Zc3h13, Canx, Hapln2, Ufsp2, Arap2, Oard1, H2bc9, Serpinb6b, Tm9sf1,
Nubpl, Krt86, Chic2, Mbip, Bivm, Cdc37l1, Atp5f1d, Alg1, Taz, Actn2, Cnst, Dph1, Mfap1a, Lpin1, Commd8, Osbpl5, Shank3, Tars3, Mok, Pde8b, Gpn1, Mrpl47, Ddost, Dido1, Ogfod1,
Rps27, Raver2, Fosl1, 4933430I17Rik, Hps4, Arpin, Mrpl2, Ubp1, Mpzl3, Igkc, Sec24b, Qrich1, Fez1, Zfp738, Cd40, Gm21974, Gm10382, Fhdc1, Abca2, Atp6v0c, Dennd4a, Akain1, Timm17a, Cask, Tusc1,
Aqp9, Ddx10, Arpc1b, Zdhhc16, Nelfcd, Or6n1, Polr2m, Cep70, Bicd1, Rangap1, Mapk1ip1l, Pik3c2a, Larp4, Fbp2, Mt-Cyb, Def8, Ms4a4b, Tatdn2, Rasal3, Polr3c, Mnd1, Zfp354b, Trub1, Cabp1, Mau2,
Ppil4, Dbil5, Bub3, Nudt21, Hsp90aa1, Tmem9b, Kri1, Exosc7, Med17, Rprd2, Plpp5, Zfp830, Atxn7l3, Fam222b, Ncaph2, Tnfsf9, Brsk1, Ndfip2, Fxr1, Ypel4, Pelp1, Txnrd1, Crem, Sema4g, Sde2,
B3galt5, Dcaf15, Zbtb25, Ska1, Nptn, Dusp19, Slc20a2, Deptor, Iqgap2, Sh2d1a, Ccdc59, Snx29, Grin2c, Cbfa2t2, Npc2, Acbd6, Klrb1a, Fkbp8, Gm14137, Stxbp1, Dlg5, Pa2g4, Rtl9, Otud4, Ep400,
Myo9b, Srebf2, Ppfia1, Sos2, Ankrd28, Nr4a1, Kcnq3, Ctsd, Efna2, Kcnc1, Nabp1, Taf1, Fcrl6, Xpnpep2, Dpy19l1, Mtnd4l, Krtap10-34, St6galnac6, Stard8, Fancc, Rad54l, Gm21981, Ttc39b, Pou2af1, Bend5,
Pgm3, Htr6, Ccnl1, Krt24, Zfp607b, Igkv6-32, Mobp, Uqcc4, Slc39a10, Ube2z, Cpne5, Irx6, Morf4l2, Hes3, Phkb, Kcnk10, Gm10964, Pkhd1l1, Cspg4b, Fkbp14, Fbxo5, Coa8, Pjvk, Phf8, Sestd1,
Dgke, Mrm3, Rock1, Kmt2e, C2, Chmp5, Slco2a1, Napsa, Asrgl1, Rnf220, Msrb1, Prrt1, A630095N17Rik, Trim68, Lrrc3c, Grpr, Filip1l, E230025N22Rik, Hbq1b, Clip1, Thrap3, Relb, Zcrb1, Sdcbp, Spata2l,
Nap1l3, Mrpl37, Dzip1, Palm3, Slc6a21, Cd59b, Wfdc5, Rpl39l, Ak8, Rpp21, Igkj1, Pfn2, Serinc2, Herc4, Ankle1, Hilpda, Ndufs2, Slain1, Plekhb2, Zfp27, Ncaph, Cimap3, Creb3l3, Usp49, Lrfn2,
Cep85l, Iqcc, Otud7a, Aunip, Eya1, Zfp771, Cert1, Rpl7, Marveld3, Adipor1, Smim19, Gpr85, Iqgap3, Sgcb, Kcnh8, Mthfsd, Cr2, Zfp719, Tsc1, Gask1b, Tyw1, Dusp22, Ets1, Zfp169, Samd3,
Mrps11, Megf9, Ajuba, Lzic, Fbh1, Ccdc38, Rpgr, Ccnd2, Armcx6, Ddn, Akt3, Ankrd24, Ighv14-1, Bod1l, Etv3, Dram2, Gon7, Or8g50, Zfp593, Vps37c, Ipp, Kidins220, Etfb, Lyplal1, Homer3,
Lasp1, Sim2, Slc46a3, Gas2l1, Gpd2, Rtel1, Nos2, Mak16, Ckap4, Dscc1, Pcolce, Syde2, Bod1, Fbxl18, Det1, Acp2, Mapkapk2, Nolc1, Inca1, Azi2, Yjefn3, Prnd, Sirt4, Cenpp, Sox21,
Kit, Rpp38, Igkv6-13, Dusp28, Nrbp1, Ankrd60, Tbc1d5, Plaat3, Slc38a1, Acin1, Nfxl1, Fst, Cntd1, Crnkl1, Ifitm10, Gipc2, Trappc1, Atosa, Prim2, Zfp729b, Trappc8, Ccn3, Ezh2, Igflr1, Lhx4,
Plek, Agbl3, Uchl3, Vars2, Ifnb1, Snx3, Pcnx4, Prss41, Rptor, Gm20532, Gpr183, Papolg, Tsga10, Tbx21, Nsmce2, Copg1, Lap3, Cdca5, Mtus1, Napg, Gm15446, Ric8b, Pfdn5, Gata1, Tk1,
Oxa1l, Hypk, Tsen2, Mia3, Vps4b, Psg19, Trim55, Pigc, Muc4, Ccs, Alkbh3, Espn, Spata20, Srbd1, Adgrg6, Lrrc14, Dctn5, Eif2s2, Pgghg, 3110070M22Rik, Cnbd2, Rdh1, Alg2, Hal, Pcif1,
Ppox, Cirsr, Vrk1, Cdc20, Klra5, Spata3, Alkbh1, Hemgn, Tbc1d4, Fam89b, Qtgal, Pdzk1ip1, Trim30a, Cep295nl, Lnpep, Gpr84, Patj, Hnrnpd, Ldah, Plau, Tmem50a, Cbx7, Golga7, Pals2, Cttnbp2nl,
Me1, Tmed8, Traj25, Ppp6r3, Mnmip1, Dcaf5, Fam204a, Gzf1, Mest, Micall2, Cdca3, Icam2, Acot8, Sec14l2, Zfp62, Oasl2, Nudt5, Caprin2, Ccr5, Vbp1, Pole4, Rbpms, Ca7, Aifm2, Il31,
Lilrb4b, Zfyve19, Mrpl48, Fabp5, Grifin, Vgf, Lbp, Sema3g, Psg16, Ebi3, Galc, Alas1, Smg6, Ctsl, Lurap1, Chst12, Arhgef12, Otulin, Smcr8, P2rx2, Dym, Slc38a6, Hephl1, Miip, Bltp3b,
Usf2, Krt83, Gpr171, Pde8a, Rnasek, Slc39a2, Letm1, H2-T24, Fam234b, Snrnp40, Nsun5, Efhd2, Slc26a11, Fer1l4, Rab31, Galnt3, Otogl, Tedc1, G6pc3, Trbc1, Zc3h14, Tbc1d16, Tomm6, Cpne3, 4930553M12Rik,
Rab6b, Ano6, Igf2r, Cpne7, Fcho1, Cntnap2, Creg2, Fancg, Sugct, Mkx, Rfx2, Pdcd11, Ints6l, Zfp341, Gsr, Plekhm3, Als2cl, Gpr107, Bloc1s2, Rnd1, Mblac1, Qsox2, Sec31a, Comt, Syngr3,
Clec4g, Napb, Entpd2, Twf1, Fn3krp, Vezt, Zfp746, 2210016L21Rik, Iftap, Spop, Ptch2, Pogz, Exoc7, Lrrk1, Mtnd4, Rcor3, Trib1, Il1r1, Fndc11, Tmem270, Ugcg, Rnmt, Drg2, Pla2g4e, Zfp281,
Cyp2s1, Pofut4, Tmem156, Efhd1, Hemk1, Tbl1x, Ppan, Snrnp70, Cdc5l, Znhit6, Tchp, Mcat, Preb, Coq2, Ralgapa2, Odad4, Gnai3, Aco1, Phf20l1, Asah1, Tspan18, Tmem218, Gpr155, Usp28, Pagr1a,
Slc43a2, Plcb2, Slc25a46, Lgi1, Mgrn1, Pla2g6, Tnnc2, Acp6, Fam32a, Ergic3, Pola1, Rfx5, Rnps1, Pfdn1, Pvalb, H2bc3, Cox6a1, Noc3l, Dchs1, Tirap, Sox8, Ca2, Drd1, Rab43, Aqp7,
Arhgef40, Tmem71, Zfp612, Tspan32, Dapk2, Adrb2, Pgs1, Rpl12, Ppp2r5a, Ubox5, Trav12-1, Ube2g2, Mpp3, Phactr2, Eif2ak4, Inava, Ogfr, N4bp2l2, Zfp951, Mettl16, Pom121l2, Cdc7, Trim21, Sar1a, Il3ra,
Cttn, Acacb, Cul5, Tmem198b, Zbtb41, Dnaaf8, Slc1a5, Slc2a1, Hmbox1, Irx3, Slc25a35, Sim1, Apba1, Dclk1, E2f6, Itih5, Zhx3, Aldh2, Acot7, Prpf39, Snapc5, Uqcrb, Akap9, Cimip5, Phlda3,
Abhd14b, Foxo3, Eif4g2, Dync2i1, Pcdhgb7, Zfp40, Ikbkb, Rsph3b, Msrb3, Ankrd12, Fgfbp3, Acsf3, A930002H24Rik, Ttc34, Zbtb47, P3h1, Kdelr1, Ankrd34b, Sec63, Fbn1, Ppp1r12a, Rbpj, Kbtbd8, Gstp3, Fip1l1,
Spata2, Clk3, Coq4, Pdlim1, Set, Hpdl, Acbd7, Csta3, Fbll1, Zfp512, Etfdh, Pdhb, Rps6ka2, Pacrg, Cd300lf, Clba1, Zcchc14, Nsmce3, Fam135a, Ppp3cc, Fancm, Zfp644, Ifih1, Mks1, Slc16a10,
Lad1, Habp4, Gpx8, Atosb, Trappc2b, H3c1, Tagap1, Acly, Sv2b, Tmem26, Fbxl16, Pdia6, Mtmr9, Serpini1, Trim12c, Pdia5, Tlr7, Bin1, Slc60a2c, Ube2g1, Foxq1, Dok2, Fam98a, Dctn3, Grap,
Zfp266, 6330409D20Rik, Spx, Cnot1, Zmym4, Egln1, Ecsit, Cfap20, Etv5, Cacna2d2, Igkv4-53, Utp11, H2ac18, Ap3s1, Rps25, Brd2, Asb3, Rtf1, Cyb5rl, Tob1, Ftsj1, Wdr3, Mpped2, Lpgat1, Septin1,
Mnat1, Kdm4c, Prr13, Mims2, Ints9, Pigu, Kdm8, Slc25a28, Ncoa6, Hspa1l, Fbxl3, Svbp, Gap43, Ro60, Cd83, Ppp2r5d, Birc6, Sec61b, Echdc1, Zfp273, Zfp280d, Ptges3l, Gns, Bcl2l11, Sec62,
Ankrd39, Plcd3, Psmc1, Ginm1, Pigyl, Chrna10, Acmsd, Skic2, Atp6v0e, Ints3, Zfp51, Cd320, Myo1e, Gm17490, Nedd8, Sugp2, Stac3, Kyat3, Cfdp1, Rhoq, Cc2d1b, Selenok, Tent4b, Vwa8, Eif3j1,
Med30, Rasa2, Lars2, Itga5, Ak6, Rab11b, Mccc2, Gskip, Plekha8, Chmp4b, Dlk2, Kdm2b, Mrps31, Fkbp3, Rnf20, Aimp2, Tram2, Catspere2, Zfp60, Lgi4, Ppp1r2, Tead3, Mgat5b, Rpl39, Zmym1,
Gorab, Zkscan4, Cxcr3, Ywhaq, Fbxl21, Mpg, Dmtf1, Rps19bp1, Bcl9, Emc10, Mapre1, Mapt, Ndufa2, Zbtb17, Akap13, Arfip1, Ackr4, Sptb, Or13a18, Tbcd, Erbb3, Egfl7, Tle1, Mcc, Cd47,
Pygo2, Adra1a, Triobp, Bcam, Tdp1, Slc6a20a, Btbd1, Ncbp3, Ush1g, Tmem64, Tmem95, Zfp606, Afap1, Atp6ap1, Cav2, Svil, Dnajb11, Jph4, Rundc3b, Ccdc91, Csnk1g1, G0s2, Lhfpl6, Ankrd6, Rnf167,
Zfp768, Safb2, Tmem126b, Rnaset2b, Ca5a, Igkv10-94, Gnas, Ccdc171, Zbtb49, Wipf2, Misfa, R3hdm1, Anapc13, Ttll4, Hopx, Otud7b, Toe1, Banf1, Pmf1, Gm43552, Ric1, Rxra, Gm10801, Prkd2, D630039A03Rik,
Zfp748, Lrrc1, Dbndd2, Ubqln4, Sgpp1, Wdr5, Dnaja3, Tet3, Phpt1, Spint2, Stk38l, Cfap53, Vav3, Nmbr, Ppp6c, Hscb, Fdps, Pak1, Pcdhga10, Teddm2, Rgs7, Prn, Zfp667, Zfp691, Acadl,
Rabif, Ccl3, Trim36, Rasgef1c, L3mbtl3, Mtln, Zfp950, Plekhb1, Get1, Riok1, Zbed6, Eif4e2, Ptk7, Lgals3, Hc, Cfap73, Sec23b, Ckap5, Tmem205, Tbc1d17, Mrpl51, Six1, Ercc1, Zfp759, Mtfr2,
Cdh24, Cd248, Csnk2a2, Cdk1, Poc5, Orc4, Slc7a6, Kcna3, Mrpl35, Slco5a1, Csrp2, Amer3, 2610028H24Rik, Pomt2, Trim46, Rbm25, Stub1, Edf1, Elf1, Sacs, Mroh2a, Smim20, Podxl, Stk24, Pde4b,
Exog, Usp53, Tmem198, Bst2, Cox19, Ranbp1, Cemip, Ccdc124, Cables2, Tmpo, Larp1b, Tmco2, Spdya, Tada2a, Ppp1r3f, Armc2, Zscan25, Nrxn1, Bub1b, Gm42688, Trim63, 2310009B15Rik, Dusp10, Twnk, Runx3,
Atox1, Mtcl1, Rbm39, Tcf24, Il20rb, Dnajc13, Shcbp1l, Ide, Terf1, Hoga1, Nars1, Flt4, Setd7, Ankrd50, Neurod2, Zfp182, Cxcl12, Fbxo40, Nbeal2, Bzw2, Pdzd8, Zfand5, Yeats4, Tmigd3, Ubfd1,
Phc3, St13, Heatr5a, Yipf3, Pabpc4, Nek9, Sir2l1, Sec23a, Marchf9, Kbtbd3, Ovol1, Atp2c1, Qser1, Mrpl33, Capn3, Dnpep, Dock3, Nt5c3b, Gm9821, Polr2f, Glo1, Stfa3, Odr4, Fbrsl1, Pigt,
Ddx55, Rnft1, Clip3, Mpz, Hs3st1, Tbc1d22b, Defb30, Klf7, Gfer, Ssu72, Sae1, Plxnd1, Lbx1, Cbr3, Scaf4, Fbl, Klrb1c, E2f5, Tmem163, Aco2, Aifm3, Gatm, Nudc, Tmem176b, Sp9,
Scarb2, Drc2, Rcbtb1, Ogfod2, Spin4, Myom3, Il17a, Uxs1, Rab20, Utp18, Cep57l1, Orai3, Rsad2, Mtss1, Rras2, Spry2, Sbk1, Cep112, Hmox1, Tbx15, Ankrd35, Rnf168, Slc3a2, Il4i1, B430305J03Rik,
Ror1, Prkar2b, Il20ra, Islr, Zfp91, Setdb2, Trpd52l3, Nle1, Wdr26, Arpc5l, Smarcd1, Fgfr3, Atxn1l, Mcph1, Gramd1a, Pdf, Tube1, 4933415A04Rik, Farp1, Galnt14, Asb2, Cox16, Nme7, Inhca, Ube2v2,
Creb3l4, H2-Ob, Mllt1, Igkv7-33, Aig1, Csf1r, Tlr1, U2af1, Traj41, Aspm, Ccno, Ptprcap, Surf4, Naf1, Cox7b, Pepd, Stx6, Duoxa2, Traj24, Gas6, Golph3l, Yif1b, Ticam2, Mmp11, Foxa1,
AA474408, Grn, Crkl, Rttn, E130208F15Rik, Dnajc18, Mtrr, Ccdc30, Nprl3, Pou2af3, Chi3l1, H2ac8, Tprkb, Pde11a, St6galnac4, Ift172, Ube2d3, Cfap126, Tbc1d8, A330017A19Rik, Cpeb3, Wdfy2, Fanca, Osm, Spint1,
Mr1, Clcn5, Grpel2, Slc35c1, Sf3b4, 6430548M08Rik, Hsd3b7, Ndor1, Cept1, Gm20449, Rhobtb2, Srprb, Lrguk, Il18rap, Nek11, Gripap1, Thoc2, B4galt3, Igdcc4, Tbc1d23, Cog5, Fahd2a, Lmln, Zfp119b, Cyp11a1,
Tmem87a, Rab11fip3, Ncald, Bmal1, Tex2, Rbpms2, Cfap52, Esam, Atpaf1, Zfp608, Jpt2, Prrc1, Trappc4, Cacna1e, Rpap2, Trim31, Phf3, Echdc3, Olfm1, Eftud2, Ddx43, Mtmr6, Smarcal1, Ptpn9, Sh3d19,
Shisal2b, Bola1, Vps26a, Iqcf6, Vtn, Cetn2, Adar, H2ac7, Cacna1h, Otulinl, B4galt4, Pgp, Pwwp2a, Tmem229b, Ppp4r2, Atat1, Duox2, Dcun1d1, Ifna11, Anln, Pola2, Ktn1, Fam131c, Ttll1, Cdc42se1,
Zbtb21, Kpna6, Id3, Zfx, Sema7a, Vash2, Srsf3, P2ry10, Rbpjl, Slc66a1, Ldlrad3, Shroom1, Hacd1, Klc4, Stum, Tesk1, Usp29, Cass4, Pld3, Tsg101, Steap3, H2-Eb1, Strada, Scoc, 2810408A11Rik,
Tnnt3, Sqle, Pex26, Erbb2, Alpk1, Ptpru, Malsu1, Shprh, Epha2, Mto1, H2az1, Csnk1d, Sppl2b, Plekhf2, Ubr1, Castor2, Gpkow, Gria2, Nudt19, Slc35f2, Ndufab1, Rnaset2a, Gpr158, Mzb1, Mettl25b,
Oxr1, Nkrf, Stag3, Nudt3, Prdm1, Zscan29, Sgms2, Lrrc32, Igkv14-126, Srfbp1, Reps1, Mkrn2, Dbt, Znrf3, Fam171a2, Skic8, Prss50, Cox7c, Zfp202, Qng1, Usp2, Upk1a, Ccdc13, Stx2, Ms4a19,
B3galt4, Utp3, Odad1, Pigw, Ikzf4, Arid1a, Dgkq, Bik, Rasl10b, Cog6, Cbx1, Pik3c2b, Cisd2, Ocln, Nefm, Clk1, Ulk3, Gins1, Atp5pb, Gnl3, Spcs3, Ighv8-4, Dynlt1, Sfn, Tpd52l2,
Spag11, Kdr, Dact1, Ptpn7, Lemd1, Epm2aip1, Nupr1, Mdn1, Sspo, Mphosph10, Chkb, Tenm3, Gm4861, Gdf5, Zdhhc14, Galnt7, Cby1, Rps3a1, Tekt5, Celf6, Kdm1a, E4f1, Spred1, Agps, Hsd11b1,
Idh1, Obi1, Plekha7, Mpdu1, Rgs1, Tjap1, Nrip1, Traj33, Cebpa, Il2rb, Rad23b, Cd2bp2, Zfp383, Pth1r, Rac1, Grm2, Gm43720, Cdk8, Dnajc5, Dcakd, Gm10428, Ssbp3, Gm12258, Dnajc5b, Cog8,
Gon4l, Ndufaf2, Abhd6, Ralgapb, Cdh23, Prdm8, Cog7, Pcsk1, Ddhd2, Chmp1a, Aasdhppt, Phgdh, Hras, Sft2d1, Ltbp4, Helb, Rab3ip, Il27ra, Bphl, Mpp1, Abcg3, Fnip1, Prkab2, Tubgcp6, Zfp672,
Nmnat3, Zrsr2, Ghdc, Dsel, Srsf4, Atp5f1b, Ubap2l, Otud1, Myo1g, Ubr2, Cpne6, Pigz, Kcnk7, Eml2, Igkv9-123, Dysf, BC025920, Pdap1, Sdhaf3, Sh3gl2, Efcab11, Actr3, Upk3bl, Gypc, Paxbp1,
Crtc3, Adm, Dtwd1, Gpatch3, Mfsd2b, Ufm1, Pfkfb1, G6pc1, Rasa1, Tmem144, Rheb, Pi4kb, Shank1, Mocs3, Cln3, Pdia4, Mbtps2, Selplg, Nfatc2, Homez, Igkv9-124, Got1, Tbrg4, Ksr2, Kansl1,
Slc27a1, Rfc5, Zmat3, Cyp4f18, Itih1, Lgals8, Pbx2, Ano7, Lsm1, Fiz1, Ttc5, Pgam1, Kdelr3, Mkrn3, Mettl6, Matn3, Focad, Wbp2, Unkl, Ephb6, Naaa, Nup54, Mast2, Pemt, Tigd2,
Morn5, Zfp39, Otub1, Nme1, Hectd2, Bcan, Xrcc3, Thoc3, Sp2, Cd1d1, Mrps6, Ddx41, Trdmt1, Hspa1b, Abhd14a, Dhx8, Trmt1l, Faap100, Cryba2, Psap, Kif9, Tle4, Spmap2, Ier3, H13,
Mbd4, Dcps, Xaf1, Eif4e3, Ndufb4, Nckap1l, Pole3, Prrg4, Atp6v1a, Catsperz, Pik3ca, Kcnh1, Ppia, Pced1b, Fam78b, Rabl6, Gm3625, Tcirg1, Unc119, Nop58, Eno4, Mtarc2, Zc3h8, Gucd1, Trdv4,
Gnb1l, Cep76, Mcoln3, Usp19, Kcnab1, Zfp141, A130057D12Rik, Zbtb7b, Numb, Cdc40, Shisa5, Ccdc184, Slc17a7, Wdr13, Ptbp2, Gltp, Marchf10, H1f7, Ptpn14, Trmt44, Nptx1, Cst3, Rundc1, Phldb2, Top3b,
Rnf41, Taf13, C730034F03Rik, Mrps7, Sphk2, Sdf2, Gkap1, Tfb1m, Mapk1ip1, Cenpt, Katnal2, Nsd3, Slc25a19, Card11, Pycard, Mob3b, Timm17b, Tmem129, Katnip, Eif4g1, Abl2, Paqr5, Ppfibp1, Krt84, Mllt11,
Tes, Slc4a2, Tbp, Zfp994, Cmtm5, Pik3c3, Rrm2b, Tmx1, Gucy1a1, Pigx, Inha, Ank2, Vdac3, Ranbp3l, Rrp9, Mphosph9, Mrtfa, Npr3, Bpnt1, Cars1, Bcl2l1, Ltf, Ly6g5b, Mob3a, Mob1b,
Ndnf, Fan1, Tmem143, Map6d1, Sash3, Anapc10, Ints5, Ca9, Ints11, Ddx42, Dpagt1, 4930519G04Rik, Tcf7, Ildr1, Taar6, Dus2, Wdr55, Tnfaip8l2, Rwdd1, Rab6a, Scamp3, Rtn4r, Cracdl, Psmg1, Ska3,
Ncf4, Scd2, Tubb2b, Chd9, Agpat5, Melk, Rrbp1, Dstyk, Fli1, Trappc6a, Sp3, Srxn1, Pcolce2, Elovl4, Grk6, Nacc2, Slc15a3, Gpbp1, Cacnb1, Lca5l, Nt5c3, Ythdf3, Mrpl11, Ostm1, Cited2,
Ca3, Clp1, Ankrd26, Spef1, Lyn, Tbxa2r, Cks1b, Endod1, Spg7, Fam149b, Supt4a, Plag1, Uchl1, Wipf1, Rtn4ip1, St3gal3, Rhoj, Zkscan3, Dpm1, Ccdc162, Mettl14, Psmd7, Itfg1, Crybg2, Orai2,
Sptlc2, Ppm1a, Spata17, Hormad2, Vat1l, Sez6, Drd5, Pdlim7, Ghr, Arsi, Xcl1, Fancf, Rdh12, Pdzd9, Pkig, Actr3b, Cd14, Mbd3, Troap, Nipal1, Ift74, Brk1, Cdc45, Kbtbd4, Rufy3,
Zfp786, Alg12, Dnaaf11, Zeb2, Eif4a2, Rasa3, Ece1, Srgn, Irak4, Mpp2, Tmem79, Slc25a39, Tgfbr2, Ppef2, Zfp1, Bmyc, Ctxn2, Esyt3, Ripor3, Sf3b6, Nrip3, Irs2, Nras, Gtf3c3, Lmbrd1,
Btbd7, Loxl3, Mcts1, Rps27l, Myo7a, Fancb, Os9, Cul3, Tmem267, Smarcad1, Mc1r, Hmga1, Xk, Tsc22d1, Plpp6, Hsf2bp, Nxnl2, Atp6v0a1, Asic1, Lcmt1, Stap2, Rpl14, Otud5, Ighj1, Adam39,
Plcg1, Arhgap18, Rnf7l, Tmem240, Elavl3, Pacc1, Rnf113a1, Lynx1, Vcl, Prmt5, Lrp8, Nek1, Fras1, Cope, Midn, Tepsin, Sh2d6, Hars2, Emsy, Spdef, Pld6, Slc15a4, Zw10, Tubb3, Aktip,
Mideas, Tmcc1, Sec61a1, Per2, Vipr1, Lrrn4cl, Cog2, Sema4b, Trabd, Ears2, Knstrn, Tmem100, Zfp511, Capn15, Alkbh5, Hebp2, Marchf6, Exoc3l, Marchf4, Zfp947, Tet1, Telo2, Wdr31, Ackr3, Exosc9,
Osbpl3, Mogat1, Rplp1, Snrpf, Iigp1c, Nrbf2, Ap3m1, Zfp629, H4c1, Evx1, Grb2, Igkv14-100, Abcc1, Myom2, Septin6, Zfyve28, Arel1, Pdp1, Ube2v1, Shroom3, Bak1, Grid2ip, Fasl, Tmem138, Anapc2,
Trmt2b, Kcnj2, Vps45, Mutyh, Bbc3, Rnaseh2c, Gpr65, Scly, Arid4b, Rnf5, Sema3d, Hsbp1, Rhog, Frg1, Zfp46, Nr1h3, Tnni2, Kansl1l, Tubgcp2, Rere, Agbl5, Fktn, Asap1, Irf6, Wrnip1,
Kdm4b, Cacybp, Dnaaf10, Uhmk1, Gm10392, Psen2, Vcpkmt, Trim9, Arhgap40, Ran, Sike1, Slc9a6, Dzip3, N4bp3, Btbd19, Cxxc1, Tbrg1, Robo3, Myo10, Slc35a3, Foxm1, Manba, Elk4, Tiparp, Bag6,
Gm9958, Amph, Axdnd1, Cops6, Nkain4, Depdc7, Drc11, Gcat, Tmem41a, Cyp39a1, Zdhhc21, Foxo6, Lamc1, Myo18a, Fdx2, Lhfpl7, Rhobtb1, Ilf3, F13a1, Slc26a6, Ttc28, Mphosph6, Rpl13a, Spty2d1, Ect2,
Vps72, Kif26a, Ticam1, Frg2f1, Hs3st6, Son, Itga2b, Selenoo, Nsun2, Spring1, Armc7, Samd1, Rps21, Dcaf7, Mrpl10, Ctsr, Ganab, Nr3c2, Rdh14, 1810024B03Rik, Rprml, Coq8a, Ntn4, Med1, Stambpl1,
Dnah10, Prr5l, Dcp1b, Fam117a, Med4, Pi4k2b, 2310033P09Rik, Ago1, P2ry14, Nosip, Asb13, Zc3h6, Itpripl1, Lin7c, Spout1, Slx9, Ccl4, Kctd9, Gzmc, Lman2l, Kat14, Tti1, Ppp1r18, Shc1, Cntln,
Tpbpa, Ifi204, Trim26, Vcf2, Fxyd4, Lmo4, Arhgap39, Tprn, Hspa4l, Prdm11, Hunk, Dcbld2, Ifngr1, Hsf1, Mocs2, Acadvl, Rpl38, Elovl6, Nek8, Ctnna1, Perm1, Pdcl, Mepce, Pfkfb3, Zbtb45,
Zfp709, Faap24, Adck1, Pum1, Rab26, Tmem147, Dnajc22, Dhx40, Hipk2, Foxc2, Cd200r4, Oxct1, Faxc, Tspan2, Trbj1-5, Uba3, Rps6ka3, Rps16, Nrros, Rpl21, Mpi, Dynll1, Gnpat, Larp4b, Otp,
Epn3, Hif1a, Epb41l1, Qpctl, Phactr4, Map2k5, Ica1, Rbmx2, Akap8, Susd6, Haus7, Nudt1, Ndufa1, Cdc25c, S100pbp, Med31, Ric8a, Polr2a, Zmym3, Rgs18, Rpl23a, Cenph, Hoxa6, Pnrc2, Hoxa1,
Zc3h12d, Hdac8, Gmeb1, Kcnk12, Itgam, Zfp865, Mms22l, Tfcp2l1, Usp39, Rnf141, Sinhcaf, Ccr9, Bpi, Zfpm1, Emilin1, Carm1, Tasor2, Marchf3, Gpr18, Bcl2a1b, Cdc42bpa, Gpr180, Atg4c, Spef1l, Hmgn3,
Fzd6, Amotl2, Fbxl15, Shld1, Sh2d3c, Sord, Cav1, Ammecr1l, Cd28, Kctd17, Nsmaf, Apip, Xpnpep1, Ndufv2, Zfp128, Mrs2, Ndufa6, Igkj3, Rgs10, Gm14325, Zfp408, Stmn1, Fam169b, Dnaja2, Zfp296,
Kif1b, Nelfb, Rsbn1l, Rarg, Nxph4, Rbis, E2f2, Stard3nl, Tas2r138, Celsr2, Col9a2, Zfp787, Atg10, Elmo2, Purg, Zswim8, Ube2o, Me2, Pabpc1, Stxbp5l, Kdm1b, Hibadh, Gem, Carinh, Knl1,
Tbccd1, Efemp2, Polr1g, Rmi2, Tcerg1, Mef2c, Pibf1, Slc17a9, Ccr8, Bms1, Ebf3, Depdc1b, Tfg, Herpud1, Crispld2, Rsrp1, Artn, Zmym2, Pcnx3, Hk2, Cox14, Cdv3, Calcoco1, Ptcd3, Oas1f,
Snx15, Cacna1s, Cbln2, Dpep2, Dennd1c, Itgb2, Rit1, Bid, Wsb2, Slu7, Entrep3, Cwc27, Fra10ac1, Hat1, Galk1, Gm42878, Prkrip1, Gpr137c, Pole, Ywhab, Creb5, Rnf7, Lacc1, Elp6, Acadm,
Guk1, Scimp, Agtrap, Rbm43, Zeb1, Zar1, Slc16a2, Gm26620, Zdhhc9, Shq1, Mettl23, Tmem258, Bank1, Usp37, Ppard, Gstt1, Qtrt2, Ptpre, Clcn1, Slc36a4, Klk4, Fbrs, Fam174c, Clec1b, F2rl2,
Gapdh, Mrps35, Camk2n2, Acot11, Ifitm1, Slc66a2, Dnajc9, Zbtb20, Nde1, Ambra1, Cd46, Arl2bp, Ube2j1, C1ql4, Nat8f1, Septin12, Gps1, Slc9a9, Rbl1, Mpst, Hadha, Cyba, Eml1, Ostf1, 9430015G10Rik
